ipo13
Homo sapiens, Harmonizome dataset GeneRIF Biological Term Annotations

importin 13. This gene encodes a member of the importin-beta family of nuclear transport proteins. The encoded protein mediates the import of specific cargo proteins from the cytoplasm to the nucleus and is dependent on the Ras-related nuclear protein-GTPase system. The encoded protein is also involved in nuclear export of the eukaryotic translation initiation factor 1A.[provided by RefSeq, Mar 2009] (NCBI Entrez Gene Database, 9670)

Set type: biological term
Association: gene-biological term associations from literature-supported statements describing functions of genes
Measurement: association by literature curation

Genes (5):
CTCF IPO13 KIT MCAM TERT
